congenital heart disease
Homo sapiens, DISEASES (Jensen lab), knowledge channel; confidence from 1 to 5

A physical disorder that is characterized by problems with the heart's structure that are present at birth.

Identifier: DOID:1682
Synonyms: congenital anomaly of cardiovascular system; congenital anomaly of heart; CONGENITAL HEART ANOMALIES; congenital heart defect; congenital heart defects; Heart Abnormalities
Parent terms: is a physical disorder; is a heart disease; is a Cardiovascular Abnormalities; is a Developmental Disease
Child terms with annotated genes: arrhythmogenic right ventricular cardiomyopathy (13); Barth syndrome (1); visceral heterotaxy (28); cardiofaciocutaneous syndrome (4); Simpson-Golabi-Behmel syndrome type 1 (4); Ohdo syndrome (1); Holt-Oram syndrome (1); Kleefstra syndrome (1); McKusick-Kaufman syndrome (1); X-linked cardiac valvular dysplasia (1); Aarskog syndrome (1); patent ductus arteriosus (1); Noonan syndrome with multiple lentigines (4); Marfan syndrome (6); heart septal defect (13); long QT syndrome (16); Noonan syndrome (13); Turner syndrome (1); Wolff-Parkinson-White syndrome (1); Isolated Noncompaction of the Ventricular Myocardium (13); 22q11 Deletion Syndrome (3); Alagille syndrome (3)

Genes annotated directly (1):
- TFAP2B (transcription factor AP-2 beta): confidence 5, MedlinePlus

Genes annotated directly: confidence 4, UniProtKB-KW (8):
ACTC1, TBX20, NKX2-5, CITED2, GATA4, MYH6, GATA6, TLL1

Further genes annotated to more specific terms (105):
TGFBR1, FGD1, KCNH2, TTN, DSP, CALM1, DNAH11, GDF1, NOTCH2, SOS1, SOS2, MAP2K2, SMAD2, GPC3, CALM2, CIROZ, PTPN11, KCNQ1, RECQL4, MAP2K1, KCNJ5, SHROOM3, GPC4, NAT10, KCNE2,
TGFB2, DSC2, CFAP53, A2ML1, COMT, SMAD3, NRAS, JUP, KCNJ2, LMNA, MKKS, ZIC3, DNAI1, PRKAG2, PRDM16, RAF1, GALNT11, TNNT2, DES, LEFTY2, LZTR1, CTNNA3, EHMT1, FBN1, TGFBR2,
PLN, TBX5, CAV3, FOXH1, RASA2, MNS1, TMEM43, CIROP, RYR2, PIGA, SCN4B, ABCA2, ANK2, NODAL, JAG1, TBX1, CACNA1C, KAT6B, MYH7, TPM1, BRAF, PKD1L1, SCN5A, KRAS, SNTA1,
SHOX, ACVR2B, KCNE1, PKP2, MMP21, CFAP52, BCOR, TGFB3, DTNA, DSG2, RIT1, DNAH5, TAFAZZIN, CRELD1, MIB1, SESN1, ABCB7, CALM3, DAND5, HCN4, CFAP45, FLNA, AKAP9, CFC1, LDB3,
SRCAP, TXNL4A, MYBPC3, OFD1, RRAS
